# metformin pharmacokinetics pathway

Organism: Homo sapiens
Source: Rat Genome Database Pathway Ontology annotations
Evidence codes: TAS traceable author statement

The pathway of processing - absorption, distribution, metabolism or elimination - of metformin, an anti-diabetic drug used in the treatment of type 2 diabetes mellitus. Metformin is widely distributed in various tissues. Meformin is excreted unchanged and several transporters are involved in its tissue uptake and elimination. Genetic variations can result in changes in the availability of the drug.

Genes annotated directly (6):
- SLC22A1 (solute carrier family 22 member 1): TAS PMID:22722338
- SLC47A2 (solute carrier family 47 member 2): TAS PMID:22722338
- SLC47A1 (solute carrier family 47 member 1): TAS PMID:22722338
- SLC22A3 (solute carrier family 22 member 3): TAS PMID:22722338
- SLC22A2 (solute carrier family 22 member 2): TAS PMID:22722338
- SLC29A4 (solute carrier family 29 member 4): TAS PMID:22722338

Identifier: PW:0001489
Parent terms: is a metformin drug pathway
